# GPS2

Organism: Homo sapiens
Source: miEAA, TransmiR Transcription factors precursor

microRNAs (2):
- hsa-mir-3648-2
- hsa-mir-10396a
